Organism: Homo sapiens
Source: Enrichr library DisGeNET
Set type: genes associated with a disease
Resource: https://www.disgenet.org

Genes (20):
- BDNF (brain derived neurotrophic factor)
- ADIPOQ (adiponectin, C1Q and collagen domain containing)
- SREBF1 (sterol regulatory element binding transcription factor 1)
- AKR1A1 (aldo-keto reductase family 1 member A1)
- LEP (leptin)
- AKR1B1 (aldo-keto reductase family 1 member B)
- HSPB1 (heat shock protein family B (small) member 1)
- PNPLA3 (patatin like domain 3, 1-acylglycerol-3-phosphate O-acyltransferase)
- TNF (tumor necrosis factor)
- GPX1 (glutathione peroxidase 1)
- HSPB2 (heat shock protein family B (small) member 2)
- GFER (growth factor, augmenter of liver regeneration)
- ACE (angiotensin I converting enzyme)
- HSPB3 (heat shock protein family B (small) member 3)
- FCN3 (ficolin 3)
- SCN9A (sodium voltage-gated channel alpha subunit 9)
- KMT2D (lysine methyltransferase 2D)
- NOS1AP (nitric oxide synthase 1 adaptor protein)
- HGF (hepatocyte growth factor)
- CYP2D6 (cytochrome P450 family 2 subfamily D member 6 (gene/pseudogene))

Set: Diabetic peripheral neuropathy
